Organism: Homo sapiens
Source: Enrichr library DSigDB
Set type: genes related to a drug: targets, kinase assay hits, perturbation signatures and literature links
Resource: http://tanlab.ucdenver.edu/DSigDB/DSigDBv1.0/

Genes (19):
ALDH1A1, DHODH, EGFR, ERBB2, GAPDH, HPGD, HSD17B10, KDM4E, MAPK1, MAPT, MITF, POLK, PTGER2, RELA, STK33, TDP1, TP53, USP1, VDR

Gene list: Plumbagin TTD 00010275
